KANSL3 (KAT8 regulatory NSL complex subunit 3)
Homo sapiens, ChIP-Atlas target genes

Method: ChIP-seq peaks within 1 kb of the transcription start site, averaged over public experiments; at most 1,000 genes are listed

Genes ranked by mean peak score (25):
EEF1A1, HBA2, HBA1, USP17L5, USP17L30, USP17L29, USP17L28, USP17L27, USP17L26, USP17L25, USP17L24, TEX19, SLC39A13, WWP2, USP17L15, MTX1, BLCAP, GAGE2C, GAGE2B, GAGE2A, SMG7, RLF, SUMF1, DCP1A, NUF2
